# substrate-dependent cell migration, cell extension

Organism: Homo sapiens
Source: Harmonizome dataset GO Biological Process Annotations 2023
Set type: biological process
Association: gene-biological process associations from curated gene annotations
Measurement: association by literature curation

The formation of a cell surface protrusion, such as a lamellipodium or filopodium, at the leading edge of a migrating cell. (Gene Ontology, GO_0006930)

Genes (7):
CD2AP, NELL1, NTN1, OPHN1, P2RY12, SDCBP, SHTN1

Link: http://amigo.geneontology.org/amigo/term/GO_0006930
